Organism: Homo sapiens
Source: Harmonizome dataset GO Molecular Function Annotations 2025
Set type: molecular function
Association: gene-molecular function associations from curated gene annotations
Measurement: association by literature curation

Genes (7):
SLC5A1, SLC5A10, SLC5A11, SLC5A2, SLC5A3, SLC5A4, SLC5A9

Set: D-glucose:sodium symporter activity
Link: http://amigo.geneontology.org/amigo/term/GO:0005412
